Organism: Homo sapiens
Source: miEAA, miRPathDB GO Biological process mature

microRNAs (10):
- hsa-miR-130a-3p
- hsa-miR-141-3p
- hsa-miR-199a-5p
- hsa-miR-200c-5p
- hsa-miR-27a-3p
- hsa-miR-29b-3p
- hsa-miR-29c-3p
- hsa-miR-4693-5p
- hsa-miR-4799-5p
- hsa-miR-493-3p

microRNA set: retina vasculature development in camera-type eye
